GO term: positive regulation of chromosome condensation
Species: Bos taurus
Database: Gene Ontology annotations
Description: Any process that activates or increases the frequency, rate or extent of chromosome condensation.
Identifier: GO:1905821
Synonyms: positive regulation of eukaryotic chromosome condensation; positive regulation of nuclear chromosome condensation; up regulation of chromosome condensation; up regulation of eukaryotic chromosome condensation; up regulation of nuclear chromosome condensation; up-regulation of chromosome condensation
Parent terms: is a regulation of chromosome condensation; is a positive regulation of chromosome organization
Regulates: positively regulates chromosome condensation
Aspect: biological process
Evidence codes: IEA electronic annotation

Genes annotated directly: involved in, IEA (5):
NCAPD2, NCAPG, NCAPH, SMC2, SMC4
